BOR syndrome ORPHA:107
Homo sapiens, Enrichr library Orphanet Augmented 2021

Set type: genes associated with a disease
Resource: http://www.orphadata.org/

Genes (103):
- PTPN21 (protein tyrosine phosphatase non-receptor type 21)
- BCAR1 (BCAR1 scaffold protein, Cas family member)
- SNAI2 (snail family transcriptional repressor 2)
- KIRREL1 (kirre like nephrin family adhesion molecule 1)
- KIF7 (kinesin family member 7)
- PCGF2 (polycomb group ring finger 2)
- LIFR (LIF receptor subunit alpha)
- FERMT2 (FERM domain containing kindlin 2)
- IRX5 (iroquois homeobox 5)
- TEAD1 (TEA domain transcription factor 1)
- AADAT (aminoadipate aminotransferase)
- FKBP9 (FKBP prolyl isomerase 9)
- EYA1 (EYA transcriptional coactivator and phosphatase 1)
- PARVA (parvin alpha)
- SNX7 (sorting nexin 7)
- STC2 (stanniocalcin 2)
- GPX8 (glutathione peroxidase 8 (putative))
- FJX1 (four-jointed box kinase 1)
- PACSIN3 (protein kinase C and casein kinase substrate in neurons 3)
- TUSC3 (tumor suppressor candidate 3)
- RBFOX2 (RNA binding fox-1 homolog 2)
- DAB2IP (DAB2 interacting protein)
- AMOTL2 (angiomotin like 2)
- SERTAD4 (SERTA domain containing 4)
- FZD7 (frizzled class receptor 7)
- ARHGAP39 (Rho GTPase activating protein 39)
- FKBP10 (FKBP prolyl isomerase 10)
- PARD3 (par-3 family cell polarity regulator)
- CASKIN2 (CASK interacting protein 2)
- LRP11 (LDL receptor related protein 11)
- SCARA3 (scavenger receptor class A member 3)
- LAMC1 (laminin subunit gamma 1)
- FRMD6 (FERM domain containing 6)
- PPIC (peptidylprolyl isomerase C)
- SERPINH1 (serpin family H member 1)
- TENM3 (teneurin transmembrane protein 3)
- GNG12 (G protein subunit gamma 12)
- LRIG3 (leucine rich repeats and immunoglobulin like domains 3)
- GNA11 (G protein subunit alpha 11)
- ADCY6 (adenylate cyclase 6)
- PTPRF (protein tyrosine phosphatase receptor type F)
- PRKAA2 (protein kinase AMP-activated catalytic subunit alpha 2)
- PHKA1 (phosphorylase kinase regulatory subunit alpha 1)
- MEX3A (mex-3 RNA binding family member A)
- DLG5 (discs large MAGUK scaffold protein 5)
- SEMA3F (semaphorin 3F)
- MAGI1 (membrane associated guanylate kinase, WW and PDZ domain containing 1)
- DAG1 (dystroglycan 1)
- FOXC1 (forkhead box C1)
- AJUBA (ajuba LIM protein)
- ENAH (ENAH actin regulator)
- THAP10 (THAP domain containing 10)
- PTPRU (protein tyrosine phosphatase receptor type U)
- EYA4 (EYA transcriptional coactivator and phosphatase 4)
- SYDE1 (synapse defective Rho GTPase activating protein 1)
- TEAD2 (TEA domain transcription factor 2)
- LARP6 (La ribonucleoprotein 6, translational regulator)
- RHBDF1 (rhomboid 5 homolog 1)
- CHST3 (carbohydrate sulfotransferase 3)
- SIX5 (SIX homeobox 5)
- MID1 (midline 1)
- SIX4 (SIX homeobox 4)
- OBSL1 (obscurin like cytoskeletal adaptor 1)
- WWTR1 (WW domain containing transcription regulator 1)
- EPHA2 (EPH receptor A2)
- EGFR (epidermal growth factor receptor)
- GLI3 (GLI family zinc finger 3)
- SIX2 (SIX homeobox 2)
- NCKAP1 (NCK associated protein 1)
- CDR2L (cerebellar degeneration related protein 2 like)
- TJP1 (tight junction protein 1)
- B9D1 (B9 domain containing 1)
- GTF2IRD1 (GTF2I repeat domain containing 1)
- LAMB1 (laminin subunit beta 1)
- MPDZ (multiple PDZ domain crumbs cell polarity complex component)
- DDAH1 (dimethylarginine dimethylaminohydrolase 1)
- NXN (nucleoredoxin)
- NR2F2 (nuclear receptor subfamily 2 group F member 2)
- KAZALD1 (Kazal type serine peptidase inhibitor domain 1)
- CTTN (cortactin)
- TPBG (trophoblast glycoprotein)
- ANTXR1 (ANTXR cell adhesion molecule 1)
- CAP2 (cyclase associated actin cytoskeleton regulatory protein 2)
- EPB41L1 (erythrocyte membrane protein band 4.1 like 1)
- CD276 (CD276 molecule)
- GLI2 (GLI family zinc finger 2)
- SIX1 (SIX homeobox 1)
- B4GALT2 (beta-1,4-galactosyltransferase 2)
- CCND1 (cyclin D1)
- RND3 (Rho family GTPase 3)
- TFAP2A (transcription factor AP-2 alpha)
- IRX3 (iroquois homeobox 3)
- PLS3 (plastin 3)
- TTC23 (tetratricopeptide repeat domain 23)
- RAI14 (retinoic acid induced 14)
- TEAD3 (TEA domain transcription factor 3)
- TEAD4 (TEA domain transcription factor 4)
- FAT1 (FAT atypical cadherin 1)
- CCN1 (cellular communication network factor 1)
- YAP1 (Yes1 associated transcriptional regulator)
- GPC1 (glypican 1)
- POPDC3 (popeye domain cAMP effector 3)
- PFN2 (profilin 2)
